GO term: hypothalamus cell differentiation
Species: Mus musculus
Database: Gene Ontology annotations
Description: The differentiation of cells that will contribute to the structure and function of the hypothalamus.
Identifier: GO:0021979
Parent terms: is a cell differentiation; part of hypothalamus development
Child terms with annotated genes: hypothalamus gonadotrophin-releasing hormone neuron differentiation (9)
Aspect: biological process
Evidence codes: IMP mutant phenotype

Genes annotated directly (5):
- Pou3f2 (POU domain, class 3, transcription factor 2): acts upstream of or within, IMP (occurs in paraventricular hypothalamic nucleus; results in acquisition of features of neuroendocrine cell) PMID:8543156; IMP (occurs in supraoptic nucleus; results in acquisition of features of neuroendocrine cell) PMID:8543156
- Otp (orthopedia homeobox): acts upstream of or within, IMP (occurs in hypothalamus; results in acquisition of features of neuroendocrine cell) PMID:10557207
- Prop1 (paired like homeodomain factor 1): acts upstream of or within, IMP (occurs in hypothalamus; results in acquisition of features of peptide hormone secreting cell) PMID:9067988; IMP (occurs in hypothalamus; results in acquisition of features of somatostatin secreting cell) PMID:9067988
- Prdm13 (PR domain containing 13): involved in, IMP PMID:34730112
- Hap1 (huntingtin-associated protein 1): involved in, IMP PMID:24355921

Further genes annotated to more specific terms (9):
Ndnf Nhlh2 Nrp1 Nrp2 Plxna1 Plxna3 Sema3a Sema3e Ubb
